# microtubule nucleation by interphase microtubule organizing center

Organism: Macaca mulatta
Source: Gene Ontology annotations
Aspect: biological process
Evidence codes: IBA biological aspect of ancestor

The 'de novo' formation of a microtubule by the interphase microtubule organizing center during interphase, the stage of cell cycle between successive rounds of chromosome segregation.

Genes annotated directly (1):
- MZT1 (mitotic spindle organizing protein 1): involved in, IBA

Identifier: GO:0051415
Synonyms: IMTOC-mediated microtubule nucleation during interphase; interphase microtubule nucleation by interphase microtubule organising centre; interphase microtubule nucleation by interphase microtubule organizing center; interphase microtubule organizing center-mediated microtubule nucleation during interphase; microtubule nucleation during interphase by IMTOC; microtubule nucleation during interphase by interphase microtubule organizing center
Parent terms: is a microtubule nucleation by microtubule organizing center
